Disease: familial erythrocytosis 3
Species: Rattus norvegicus
Database: Alliance of Genome Resources disease annotations
Description: A primary polycythemia that has material basis in heterozygous mutation in the EGLN1 gene on chromosome 1q42.
Identifier: DOID:0080338
Synonyms: ECYT3; EGLN1-RELATED CONDITION; GLRA2-RELATED CONDITION
Parent terms: is a autosomal dominant disease; is a primary polycythemia
Evidence codes: IEA electronic annotation

Associated genes (1):
- Egln1 (egl-9 family hypoxia-inducible factor 1): implicated via orthology, IEA based on EGLN1 (Hsa)
